Compound: GSK1173862A
Species: Homo sapiens
Database: Probes & Drugs

Targets (18):
- INSR (insulin receptor): inhibitor; biochemical pActivity 6.41
- CDC42 (cell division cycle 42): inhibitor; biochemical pActivity 5.91
- CSNK1D (casein kinase 1 delta): inhibitor; biochemical pActivity 5.88
- GAK (cyclin G associated kinase): inhibitor; biochemical pActivity 7.76
- MAPK9 (mitogen-activated protein kinase 9): inhibitor; biochemical pActivity 6.37
- EIF2AK1 (eukaryotic translation initiation factor 2 alpha kinase 1): inhibitor; biochemical pActivity 6.09
- TTK (TTK protein kinase): inhibitor; biochemical pActivity 6.11
- COX5A (cytochrome c oxidase subunit 5A): inhibitor; biochemical pActivity 5.91
- TNK1 (tyrosine kinase non receptor 1): inhibitor; biochemical pActivity 6.59
- PTK2B (protein tyrosine kinase 2 beta): inhibitor; biochemical pActivity 6.55
- PSMC4 (proteasome 26S subunit, ATPase 4): inhibitor; biochemical pActivity 5.84
- IGF1R (insulin like growth factor 1 receptor): inhibitor; biochemical pActivity 6.04; cellular pActivity 8.31
- NQO2 (N-ribosyldihydronicotinamide:quinone dehydrogenase 2): inhibitor; biochemical pActivity 5.81
- MAPK10 (mitogen-activated protein kinase 10): inhibitor; biochemical pActivity 7.19
- CLK4 (CDC like kinase 4): inhibitor; biochemical pActivity 6.01
- MAPK8 (mitogen-activated protein kinase 8): inhibitor; biochemical pActivity 6.85
- CSNK1E (casein kinase 1 epsilon): inhibitor; biochemical pActivity 5.63
- CLK1 (CDC like kinase 1): inhibitor; biochemical pActivity 6.03
